# actin crosslink formation

Organism: Arabidopsis thaliana
Source: Gene Ontology annotations
Aspect: biological process
Evidence codes: IDA direct assay

The process in which two or more actin filaments are connected together by proteins that act as crosslinks between the filaments. The crosslinked filaments may be on the same or differing axes.

Genes annotated directly (1):
- VLN4 (villin 4): acts upstream of or within, IDA PMID:21275995

Identifier: GO:0051764
Synonyms: actin crosslinking; formation of actin crosslink
Parent terms: is a actin filament organization
